ML100 Analog
Homo sapiens, Probes & Drugs

Targets (7):
- PAX8 (paired box 8): cellular pActivity 5.71
- XBP1 (X-box binding protein 1): biochemical pActivity 5.0
- LMNA (lamin A/C): biochemical pActivity 4.45
- MAPT (microtubule associated protein tau): biochemical pActivity 4.5
- RORC (RAR related orphan receptor C): biochemical pActivity 5.45
- HTT (huntingtin): biochemical pActivity 5.0
- ATM (ATM serine/threonine kinase): biochemical pActivity 4.7
